Organism: Mus musculus
Source: miEAA, miRTarBase mature

microRNAs (4):
- mmu-miR-1a-3p
- mmu-miR-22-3p
- mmu-miR-3473c
- mmu-miR-883a-5p

microRNA set: Cdk9
